GO term: establishment of melanosome localization
Species: Gallus gallus
Database: Gene Ontology annotations
Description: The directed movement of a melanosome to a specific location.
Identifier: GO:0032401
Synonyms: establishment of melanosome localisation
Parent terms: is a establishment of pigment granule localization; part of melanosome localization
Child terms with annotated genes: melanosome transport (6)
Aspect: biological process
Evidence codes: IEA electronic annotation

Genes annotated directly (1):
- RAB17 (RAB17, member RAS oncogene family): involved in, IEA

Further genes annotated to more specific terms (5):
MREG, BLOC1S6, RAB11A, BLOC1S5, GPR143
